Organism: Mus musculus
Source: miEAA, GO Annotations indirect mature

microRNAs (23):
mmu-miR-10a-5p, mmu-miR-10b-5p, mmu-miR-1192, mmu-miR-1193-3p, mmu-miR-124-3p, mmu-miR-149-5p, mmu-miR-181a-5p, mmu-miR-19b-3p, mmu-miR-223-3p, mmu-miR-290a-5p, mmu-miR-292a-5p, mmu-miR-301b-3p, mmu-miR-3082-5p, mmu-miR-324-3p, mmu-miR-339-5p, mmu-miR-340-5p, mmu-miR-34b-5p, mmu-miR-425-5p, mmu-miR-495-3p, mmu-miR-664-3p, mmu-miR-706, mmu-miR-7b-5p, mmu-miR-9-5p

microRNA set: negative regulation of G protein-coupled receptor signaling pathway (GO:0045744)
